PMC1475650-pmed.0030169.sd002.xls-FU-ref-Ensembl STK36
Homo sapiens, Enrichr library Rummagene kinases

Study: PMC1475650
Set type: gene sets mined from supplementary tables of open-access papers
Resource: https://rummagene.com/

Genes (422):
DZIP3, MPHOSPH8, CRYBG3, PHF20, NPFF, VEGFC, PITPNA, GM2A, ZNF593, UGT2B15, FBXL5, ANKRD17, PAX2, ADRA1D, STXBP5L, SORL1, PTPRG, SLC28A1, NTSR2, MMD, LMO7, RHOBTB3, PRM2, EFR3B, NOC2L,
CRHR2, WSCD2, VIPR1, NRXN2, ZNF76, GH1, COL9A1, STK11, CLPP, CSH2, KCNS3, SLC22A14, CNTN5, CD3E, N4BP3, ADAM7, FCGR3A, CEP250, POU1F1, LEPR, MMP14, SRR, ZNF710, HLF, APBA2,
FGF9, EML1, IVNS1ABP, TRPC1, METTL1, POLB, NFATC2IP, JTB, GUCA1A, GSTT2, RIF1, KLK8, RASGRP3, EIF1AX, KXD1, GALE, CACNA2D2, VGLL1, STK39, UHRF2, ATP2A1, PLPPR4, TREH, NT5C2, ALAD,
MTREX, ADAMTSL2, EMD, ELF5, CTRL, RPS15A, NXPE3, FGF12, CDK4, ACOT13, PPP6R2, N4BP2L1, RPA1, MUC3B, MCC, RAD9A, SLC49A3, SCN2A, RFX2, BICDL1, CD209, TCOF1, CDC14B, SLC22A6, PRKCD,
VWA5A, ALDH4A1, DRC3, MAPKAPK3, GUCA1ANB-GUCA1A, CLCNKB, ATP6V0A1, PIGC, FPGS, CCR6, DNPH1, SPP2, THRA, IRGC, EIF2S1, PPP2R1B, TUB, IRF1, PDIA6, EXO1, GSTT2B, GPR3, PTPRJ, POLR2G, TAF12,
CDC6, MXD4, OTC, ZFR, RALGDS, NRF1, CASP9, AQP7P3, SEPTIN11, CEP170B, MYL2, POLR2J3, THOC2, KIAA0753, ABCC8, SH3GL1, CASP1, ATP2B2, FCGR3B, ERGIC3, TMEM115, APOE, DCBLD2, KCNQ2, CCNF,
KIF2A, PAFAH1B1, PRSS22, RASGRP2, TYR, PHKG2, KHK, GH2, COG7, NFAT5, CXCR1, POLR2J, CXCR5, UGT2B7, APEX1, GIMAP5, VILL, RXRA, MAGEB1, NEMF, CYP1A2, JAK3, KAT8, EIF1AY, MAGEB2,
LPIN2, STX11, DTNA, ZBTB25, PDCD2, WIPF1, SP100, COX7A2, TGM1, PPP5C, DAO, DDC, PDE4A, BANF1, CTCF, EVI2B, EDNRB, MATN4, ABCD2, PIAS2, ACP3, SSRP1, FBXL14, DDIT3, PFKFB3,
FARP2, PPP1R3A, IGFBP2, BAK1, BCAS1, CASP6, SERPINB7, RAB1A, GZMM, CYP2E1, PRPH2, CCDC85B, YJU2, FAM110B, UGT1A6, PRKCA, BAX, GPKOW, IL2RG, AQP7, HSPBP1, PDE10A, ACVR1B, MAN2A1, OLFML1,
TGFBRAP1, SYK, UGT2B10, ANKRD26, RPUSD2, KRT10, PHLPP2, HNRNPL, SMPDL3B, CLK3, GATA2, NAALADL1, MTX1, ITGA9, WNT8B, MT2A, HESX1, TP63, GNAO1, SDR39U1, MCCC2, SPDEF, SNED1, GMFG, RIPOR2,
SPTA1, COX7B, MBTPS1, SETDB1, SLC12A2, HOXA5, SH3BP1, CDON, GLRA3, SETBP1, INSIG1, AMHR2, KYNU, RASGRF1, CCR7, KIF3B, IGFBP5, TOP3B, NCOA6, ZNF324B, BAAT, SNTB2, SYF2, PITPNM1, MYL4,
TOP3A, NDUFA6, FARP1, EPYC, HAP1, MED12, ZBTB17, ADRA1A, PIGK, ZNF263, DTNB, MPPE1, B3GALNT1, ZNF324, DNAH7, ZNF169, ZMYND10, NUMA1, ARID3A, POLR2C, PRSS16, TBX2, EXOSC9, VGF, SLC7A4,
TNIP1, CSHL1, STK16, P4HA1, KLK6, NHEJ1, CDK17, ZMYND8, SLC22A1, CAD, CPSF4, MT1X, GATD3, F9, ZFR2, AGFG2, VAV1, KEAP1, NR5A1, RUNX1, UGT2B28, IRAG2, KIAA0930, RNF113A, B3GAT3,
POLR2J2, NEFM, UGT2B4, KCNRG, GNPDA1, CLDN14, CHAD, AMMECR1, CARM1, NF1, HSD17B10, AQP7B, CDC14C, CCR8, PCYT1B, RRAGB, OPRM1, SPICE1, UGT2B17, GABRR2, PDYN, PAPPA2, MTMR2, DPYS, MYOM1,
COG4, PSD, HOXA9, COCH, GTPBP1, MUC3A, CADM1, MLXIP, FGD1, CCNA2, GCNT1, F2RL1, COX7A2P2, S100A4, PRSS12, KLRD1, UGT2B11, GALK1, CASK, TBC1D12, PIK3C2G, PLCB4, MYB, PTPN4, CDH17,
ADAM12, KYAT1, RIPK2, CEMIP, SEC16A, RBM17, ALDH6A1, CPA2, PSMB4, HYAL3, CR2, EEF1AKMT3, MAGEB4, PIGA, IRF5, KIF17, PIGH, SPINK5, UBE2D2, UCN, PLP1, SZRD1, DBN1, MMP25, SLC15A2,
NEUROG3, CLCNKA, TGIF1, CALR, POMC, RO60, PDIA2, INHA, WDR82, OVOL2, PHTF2, SECISBP2L, CSH1, CRX, NDRG4, PTPN6, C2CD2, EIF3I, NVL, LETMD1, ZFP36L1, ZKSCAN8
